TFAP2E (transcription factor AP-2 epsilon)
Homo sapiens, ChEA3 tissue library, other lower GI

Content: genes co-expressed with the factor in samples of this tissue

Co-expressed genes (300):
MT1HL1 RP11-45M22.4 AC018755.16 SPMIP7 CYP2A7 AC093162.5 RP11-109N23.6 RPL5P28 GNAT2 FAM90A11 DOC2GP RP11-566K19.8 SLC31A1P1 AC009336.19 AL513122.1 ADRA1B LDB1 HNRNPCL4 RP11-15H20.2 TMEM184B NRBP2 UBE2Z RP11-69M1.3 RPL18AP8 RP11-8J23.1
HMGB3P12 RPL30P12 RP11-311D14.1 EIF5AP4 GABBR1 GPR107 SEPTIN7P5 TMEM43 MAU2 TSSK5P CBX8 ARHGEF17 ZMIZ1 TLR9 RPL23AP44 CTC-398G3.6 MBD1 NCSTN AC009414.1 ANKRD52 RUSF1 DDX42 SRPRA RP11-278L15.3 TEX261
CHTF8 RP11-757H14.2 CALCOCO1 HNRNPA1P12 RP11-21C4.4 FAM219A RPS7P12 SEC24C SLC35E2B CALML6 UBE2Q1 COL6A1 EP400 CASC3 CTTN GANAB NPAS4 PBX2 MAST2 QRICH1 SNX33 DVL3 ADAM33 ZC3H7B TFE3
HGSNAT CNOT12 TRIM8 ACLY ARID3C MMP14 FAM47DP TENT4A ZNF862 KRT8P26 SH3PXD2A CNTNAP1 CRAMP1 SRCAP ATXN2L UBAP1 RPL23AP42 CXorf65 ULK1 BACE1 AC138969.4 AP000593.6 PTPRS RP11-745A24.2 RP11-677M14.5
TFDP1 HOXD13 PLCG1 MYO5BP2 SIN3B BCL9L RP11-259F16.3 EIF2AK1 RP11-242D8.3 ATXN1L CYP2A13 STT3A ACIN1 AC006449.1 AC006449.2 STK36 CRTAP ZNF384 PRR23A TPD52L2 DCAF5 ARHGEF7 GNA12 SPARC RP11-690I21.1
ZSWIM2 ERGIC1 NPIPA1 STIM1 SH2B2 RP11-108K14.8 NDST1 SUN1 TNFRSF10B SRRM2 C6orf89 STX16 CICP3 INTS3 ADGRA2 RAI1 MAGEC3 DBIL5P2 GOLGA8A LAMP1 SRSF10P1 GNB1 OR2M4 CHORDC2P TCEAL6
SYNGAP1 RGP1 SENP3 PHF1 RP11-274B21.4 TBC1D3P5 RP11-1079K10.1 FAM168B MESP2 FAM156A FYCO1 TEKTIP1 LENG8 CTDSP2 ZBTB4 SPATA25 SLC39A7 SMARCD1 GTPBP2 CPSF7 CCAR2 CAPN2 DDX39B MATCAP1 SHC1
RTL6 MAP3K12 KMT2D C16orf82 TM9SF4 BSDC1 RP11-958N24.1 GOLGA2P3Y MAML1 TBC1D2B RP11-114M5.3 SEPTIN8 UPK2 KCTD7 RPL7P21 MAP4 RPL18AP2 USP19 GORASP2 NFE2L1 ABL1 GCN1 PTGFRN SPMAP2L XPO7
HNRNPUL2 QSOX2 BNIP3P32 RCC2 RUFY4 KLHL29 RP1-48J14.1 RP11-325E5.4 SNX1 EEF2 NISCH RP11-434D2.10 NCOA5 PRRC2A TBC1D20 STK35 EVC OR52D1 MXRA7 CRTC3 PCNX3 NTN5 RP11-366I13.3 PHC1 PKD1P1
RANBP10 ZNF516 UBE2CP2 COL1A2 CS STAT2 RP4-614C10.1 ARCN1 RP11-1212A22.4 ZNF512B AC005017.2 TATDN2 USP22 SKI RAB7A NAXD DCAF8 DIDO1 PATL1 GJD3 TMEM248 RP13-685P2.7 DAG1 TGOLN2 COPG1
PHF2 MARF1 AC000078.5 HERC2P2 SNX19 RPL23AP88 PNMA1 CTC-756D1.1 H2BC20P LPCAT1 RP11-334E6.2 TRPC4AP ATP8B2 ZNF783 ACTG1 INPP5E PRDM4 HOXA11 LARP1 RHOA NLGN2 RPA1 TSNARE1 USP21 MEF2D
ADD1 RP11-548K23.11 EIF4A1P9 NT5CP1 MAT2A FOXJ2 KCNK9 TRBV2 AL008723.1 ADCY3 TCAF1P1 DLST WDR6 MLLT1 TMEM214 IDUA SLC35B2 STRCP1 ELMO2 CH17-431G21.1 BTN2A1 ADH5 CTC-281F24.5 AKAP17A SELENON
